Gene set: TNK2
Organism: Homo sapiens
Source: Harmonizome dataset PhosphoSitePlus Substrates of Kinases
Set type: kinase
Association: substrate-kinase associations from low-throughput or high-throughput phosphoproteomics data
Measurement: association by data aggregation
tyrosine kinase, non-receptor, 2. This gene encodes a tyrosine kinase that binds Cdc42Hs in its GTP-bound form and inhibits both the intrinsic and GTPase-activating protein (GAP)-stimulated GTPase activity of Cdc42Hs. This binding is mediated by a unique sequence of 47 amino acids C-terminal to an SH3 domain. The protein may be involved in a regulatory mechanism that sustains the GTP-bound active form of Cdc42Hs and which is directly linked to a tyrosine phosphorylation signal transduction pathway. Several alternatively spliced transcript variants have been identified from this gene, but the full-length nature of only two transcript variants has been determined. [provided by RefSeq, Jul 2008] (NCBI Entrez Gene Database, 10188)
Link: http://www.ncbi.nlm.nih.gov/gene/10188

Genes (5):
AKT1, AR, TNK2, WAS, WWOX
